# gga-miR-1581

Organism: Gallus gallus
Source: miRDB v6.0
Method: targets predicted by MirTarget, scored from 50 to 100; a score above 80 is most likely real

Predicted targets, score 80 to 90 (2):
ENTPD8L1 PCBP2
